medulla intrinsic neuron ChaMinew2
Drosophila melanogaster, Alliance of Genome Resources curated wild-type expression

Medulla intrinsic neuron that forms extensive fine layered arborizations in medulla layers M3, M4, M5, M8 and M9. It is very similar to Mi10, except for its fine arborization pattern. It is a cholinergic neuron (Varija Raghu et al., 2011).

Identifier: FBbt:00110084
Synonyms: ChaMinew2; medullary intrinsic neuron ChaMinew2
Parent terms: is a medulla intrinsic columnar neuron; is a adult cholinergic neuron

Genes expressed here (1):
- ChAT (Choline acetyltransferase): (adult stage, in situ reporter) PMID:21120933
